Gene group: Yip1 domain containing (YIPF)
Species: Homo sapiens
Database: HGNC gene groups
Description: References: PMID:27999994.
Identifier: HGNC group 105
Parent terms: subgroup of YIP superfamily

Members (7):
YIPF4, YIPF2, YIPF1, YIPF5, YIPF7, YIPF3, YIPF6
